microRNA set: mir-3199
Species: Homo sapiens
Database: miEAA, miRBase Family precursor

microRNAs (2):
- hsa-mir-3199-1
- hsa-mir-3199-2
